# CACNA2D2 IDG ionchannel ARCHS4 coexpression

Organism: Homo sapiens
Source: Enrichr library ARCHS4 IDG Coexp
Set type: genes whose expression correlates most with the named gene across public RNA-seq samples
Resource: http://amp.pharm.mssm.edu/archs4

Genes (299):
SFTPB, ARFGEF3, RP11-727A23.1, DYNLL2, TMEM125, AC007618.3, PLAAT3, UFC1, MS4A15, RPL31P59, MAPT, PDPN, TENT5B, SMIM10L2A, RP11-30L15.4, VANGL2, CGNL1, RP11-333A23.2, CCNI, COQ6, ATN1, PRODH, RBPMS2, BCL9, SLC22A31,
NANOS3, SUSD2, RP11-118F2.2, DAB2IP, IGLON5, LDAF1, RPL41P5, RP11-156F23.2, POLR2MP1, THRA, CREBL2, ADAMTS7P3, RIMS4, ZMIZ1, IDS, ROS1, NR4A1, RP11-62H7.2, S1PR5, SFTPA2, NYAP1, RPRM, RP11-812I20.2, KIF1A, GNS,
RP5-1187M17.10, TSPYL4, KIR2DL3, RP3-522P13.2, THSD1, ZBTB4, VWA5B2, CLIP3, PRR34, ANKRD29, BRSK2, ADCY1, BEND4, ATP9A, MON1B, PTPRB, SLC7A8, HUWE1, RNFT1, RNASEH2C, RPSAP69, PARM1, WFS1, ATP11A, MPC1,
PRSS30P, SV2A, CELSR3, RPS26P13, NANOGP8, FSCN3, SFTA3, NANOG, GZMH, RP11-864G5.1, STMN3, SLC8A2, DUOX1, SFTA2, ADGRL1, C4BPA, SRRM2, RP11-539G18.1, SHANK3, MTCL2, DDX17, RP11-832N8.1, AJM1, C1orf116, RP11-346C16.4,
OR7E55P, MPHOSPH8, NPNT, SCAMP5, RP11-84H6.1, CLDN18, SELENON, NAPSA, HNRNPA3P13, RP11-254G11.1, RPL38P1, MRPS36P1, CTSH, DUSP8, AC007325.2, APP, RPS7P8, AC091304.1, SCGB3A2, RP11-464D20.2, HNRNPA3P6, PLAGL1, RPUSD2, RTKN2, SOX17,
TRIM73, SYT13, PGBD5, RAMP3, RP11-302B13.1, JPH4, TMEM63C, TMCO4, SEPTIN3, POU5F1, FOXH1, GPRASP1, VEGFD, OR7E38P, RAB11FIP1, FAM222B, TET1, NKX1-2, EMP2, PRX, BRWD3, SEMA6A, ZNF423, SPTBN1, RP4-595K12.1,
FMO2, DUSP28, C16orf89, DELE1, PLA2G4F, NPIPP1, RPSAP7, AC010677.5, CX3CL1, ALPL, RP11-234A1.1, RPL21P122, SOS1, SFTPA1, LHFPL4, SBK1, MTND4P11, DRC2, RIMBP2, RASGRF1, SEZ6L2, CELF3, CIRBP, CRTAC1, AUTS2,
VN1R87P, AGER, SPOCK2, NEO1, RP11-454F8.2, PTPRT, DPYSL3, GNAO1, SLC34A2, IQSEC3, TRIM32, ZHX2, UTF1, RP11-70F11.2, PIP4K2B, SFTPC, LAMP3, GTF2IP4, SYNGAP1, SPTAN1, GGTLC1, TMEM100, GDI1, PTPRN2, NUB1,
AQP1, UTP14A, GNAS, STXBP1, CPE, CACNG7, SLC22A17, SGCG, CTB-167G5.7, CYP2S1, SLC26A9, SIGLEC17P, ATF7, UNC13A, ABCA3, AGAP1, RP11-274B21.1, NSG2, RNF44, NDNF, EEF1A1P31, C7, NCAM1, A2M, RP11-468E2.4,
ADAMTS8, LPCAT1, ACVR1B, TMEM8B, AC009474.2, ATP1A3, SSBP3, RTL5, EPAS1, NEMP2, AC005019.2, TNS1, FAM162B, FTH1P12, FTH1P16, LRPAP1, RPL31P35, CTD-2031P19.4, TSPAN18, FBN3, AC002310.17, RP11-396M11.1, NRK, RNF112, RAP1GAP2,
ZNF532, RAB15, LMTK3, CLIC5, PRRC2B, RPL29P7, NRXN2, SREBF2, BCR, NCSTN, TPT1P9, PTPRN, SFTPD, SYT7, NUP133, SLCO2A1, ARHGAP35, UNC13B, CYP2B7P, GAD2, CNTLN, RAI2, IRX6, PDZD4, LRRN1,
CCDC82, ADGRF5, AC091633.2, RPL23AP73, RAB6B, ZNF222, ST6GALNAC4P1, NALF1, FGFBP2, FCN3, PHF2, NMUR1, FGF4, ANOS1, GRIK5, CLSTN3, TLK2P1, USP40, KLRG2, RHOBTB2, CLPTM1, CECR2, NISCH, INPP5F
